Gene list: Disruptive Behavior Disorder
Species: Homo sapiens
Database: Harmonizome dataset DisGeNET Gene-Disease Associations
Link: https://www.disgenet.org/browser/0/1/0/C0012734
Set type: disease
Association: gene-disease associations curated from genetic association studies
Measurement: genetic association by data aggregation from genome-wide association and other genetic association studies

Genes (12):
COMT, CYP2D6, DRD2, DRD4, KRT7, MAOA, OSR1, PRL, S100B, SCLY, SLC6A3, TAL1
